# heart development

Organism: Homo sapiens
Source: Harmonizome dataset GO Biological Process Annotations 2025
Set type: biological process
Association: gene-biological process associations from curated gene annotations
Measurement: association by literature curation

The process whose specific outcome is the progression of the heart over time, from its formation to the mature structure. The heart is a hollow, muscular organ, which, by contracting rhythmically, keeps up the circulation of the blood. (Gene Ontology, GO_0007507)

Genes (172):
TBX2 PDLIM4 MKKS TGFBR3 MIXL1 SALL1 SRF MESP2 NDRG4 SHH GJA5 DVL2 FGF12 HDAC9 CDPF1 TBXT MICAL2 WT1 KDM6A APLNR PRKD2 HTR2B NTRK3 DLC1 RBP4
MYH6 SCUBE1 LEFTY1 APELA MYBPC3 CACNA1C OSR1 SGCZ WNT3A MESP1 FLRT2 MYH7 TEK BMP10 RAMP2 ZFPM2 POU6F1 TGFBR2 POPDC2 CXADR UTY FBN1 BCOR PDLIM1 FN1
FOXC1 CNRIP1 FOXC2 KAT2B POU4F1 ECE1 GATA5 NDUFV2 PTPN11 ACVRL1 TGFBR1 ALPK2 PDLIM2 PTEN CACYBP TGFB1 TBX1 MMP21 DNAAF4 BMP5 PRICKLE4 CSRP3 SOX9 SMYD4 CASP8
TBX19 BMP4 PDLIM3 COL3A1 GJA1 APLN CHD7 FOXL1 CCM2L CFC1B GATA4 WDR11 BMP7 BORCS8 GLI2 ID2 SGCG DKK1 INSR PCSK5 SOX17 MEF2A MYL7 DZIP1 PDLIM7
TBX3 ERBB4 SOX4 FLRT3 TGFB2 TSC2 FOXF1 SGCD CDKN1B TNNI3 ALPK3 PKD1 CCM2 PDGFB CRELD1 TAB2 ERBB3 NCOA6 ZFPM1 MEF2C MEGF8 CFC1 POU4F2 HAND2 STRA6
NKX2-5 EPHB4 TBX5 IFT122 KDM6B SOX18 MYL2 ACVR1 CER1 RBPJ CRIPTO3 POPDC3 AKAP13 BMP2 DAND5 NF1 SH3PXD2B TH MEF2B HAND1 SMG9 DVL1 NKX2-6 MEF2D PRMT1
HEG1 KAT2A ISL1 VEGFA TCAP NOTCH1 LDB3 GPC3 PTK2 ZDHHC16 MYOCD SYNPO2L POPDC1 NIPBL PKP2 ADAP2 BMPR2 PDLIM5 FKBP1A CITED2 EEF1AKMT4-ECE2 MTHFD1

Link: http://amigo.geneontology.org/amigo/term/GO:0007507
